Organism: Drosophila melanogaster
Source: Alliance of Genome Resources disease annotations
Evidence codes: IEA electronic annotation

Associated genes (1):
- CG11562 (uncharacterized protein): implicated via orthology, IEA based on PET117 (Hsa)

Disease: mitochondrial complex IV deficiency nuclear type 19
A COX deficiency, benign infantile mitochondrial myopathy that has material basis in homozygous mutation in the PET117 gene on chromosome 20p11.23.
Identifier: DOID:0070504
Synonyms: MC4DN19
Parent terms: is a autosomal recessive disease; is a COX deficiency, benign infantile mitochondrial myopathy
